GO term: homoiothermy
Species: Homo sapiens
Database: Gene Ontology annotations
Description: Any homoeostatic process in which an organism maintains its internal body temperature at a relatively constant value. This is achieved by using metabolic processes to counteract fluctuations in the temperature of the environment.
Identifier: GO:0042309
Parent terms: is a temperature homeostasis
Aspect: biological process
Evidence codes: IEA electronic annotation

Genes annotated directly (1):
- MC3R (melanocortin 3 receptor): involved in, IEA
